second-messenger-mediated signaling
Mus musculus, miEAA, miRPathDB GO Biological process mature

microRNAs (1):
- mmu-miR-2861
